# Transcription factor STAT

Organism: Homo sapiens
Source: Harmonizome dataset InterPro Predicted Protein Domain Annotations
Set type: protein domain
Association: protein-protein domain associations by sequence similarity to domain signatures
Measurement: association by computational motif search

Genes (7):
STAT1, STAT2, STAT3, STAT4, STAT5A, STAT5B, STAT6

Link: https://www.ebi.ac.uk/interpro/entry/IPR001217
